Organism: Rattus norvegicus
Source: Rat Genome Database Pathway Ontology annotations
Evidence codes: ISO sequence orthology

Genes annotated directly: ISO from SMPDB (59):
Abcc8, Abcc9, Adrb1, Agtr1a, Atp1a1, Atp1a2, Atp1a3, Atp1a4, Atp1b1, Atp1b2, Atp1b3, Atp1b4, Atp2a2, Cacna1c, Cacna1g, Cacna1h, Cacna2d2, Cacnb1, Calm1, Chrm2, Dlg1, Fxyd2, Hcn4, Itpr1, Kcna5,
Kcnd3, Kcne1, Kcne2, Kcnh2, Kcnip2, Kcnj11, Kcnj2, Kcnj3, Kcnj4, Kcnj5, Kcnj8, Kcnk1, Kcnq1, Mylk, Plcb1, Pln, Prkaca, Prkar1a, Ryr2, Scn5a, Slc8a1, Snta1, Sntb1, Sntb2, Tnnc1,
Tnnc2, Tnni1, Tnni2, Tnni3, Tnnt1, Tnnt2, Tnnt3, Tpm1, Tpm2

Pathway: sotalol pharmacodynamics pathway
The pathway of sotalol-target interaction and of the biochemical or physiological responses to drug. The drug is non-selective blocker of adrenergic receptor beta 1 and beta 2. Genetic variations can cause differences in the response of the organism to the drug.
Identifier: PW:0001829
Parent terms: is a sotalol drug pathway
